PMC2945784__F2
Homo sapiens, Harmonizome dataset PFOCR Pathway Figure Associations 2023

Cancer signaling pathways affected within the tumor (Pathway Figure Optical Character Recognition, )

Study: PMC2945784
Link: https://pfocr.wikipathways.org/figures/PMC2945784__F2.html
Set type: pathway

Genes (21):
AKT1, AKT2, EGF, EGFR, GFRA1, HRAS, MTOR, NKX3-1, NRTN, PDGFA, PDGFB, PDGFRB, PDPK1, PTEN, RAF1, RB1, RET, RPTOR, SOS1, SOST, TP53
